microRNA set: SULF1
Species: Homo sapiens
Database: miEAA, NPInter mature

microRNAs (53):
- hsa-miR-301a-3p
- hsa-miR-20b-3p
- hsa-miR-3189-3p
- hsa-miR-148b-3p
- hsa-miR-214-3p
- hsa-miR-501-3p
- hsa-miR-633
- hsa-miR-19a-3p
- hsa-miR-3160-3p
- hsa-miR-19b-1-5p
- hsa-miR-3161
- hsa-miR-575
- hsa-miR-301b-3p
- hsa-miR-586
- hsa-miR-205-3p
- hsa-miR-4282
- hsa-miR-4307
- hsa-miR-1297
- hsa-miR-193b-3p
- hsa-miR-4465
- hsa-miR-200c-3p
- hsa-miR-330-3p
- hsa-miR-4295
- hsa-miR-376b-3p
- hsa-miR-629-3p
- hsa-miR-26b-3p
- hsa-miR-4291
- hsa-miR-135b-3p
- hsa-miR-130a-3p
- hsa-miR-632
- hsa-miR-140-3p
- hsa-miR-625-3p
- hsa-miR-500a-3p
- hsa-miR-3121-3p
- hsa-miR-759
- hsa-miR-508-3p
- hsa-miR-143-3p
- hsa-miR-455-3p
- hsa-miR-26a-2-3p
- hsa-miR-208a-3p
- hsa-miR-148a-3p
- hsa-miR-431-5p
- hsa-miR-4288
- hsa-miR-499a-3p
- hsa-miR-335-3p
- hsa-miR-454-3p
- hsa-miR-208b-3p
- hsa-miR-376a-3p
- hsa-miR-1231
- hsa-miR-502-5p
- hsa-miR-130b-3p
- hsa-miR-27b-3p
- hsa-miR-152-3p
